# deoxyribose-phosphate aldolase activity (GO:0004139)

Organism: Homo sapiens
Source: miEAA, GO Annotations indirect mature

microRNAs (2):
hsa-miR-26b-5p, hsa-miR-222-3p
